Meckel's cartilage
Danio rerio, Alliance of Genome Resources curated wild-type expression

Meckel's cartilage is the bilaterally paired, rod-like, cartilaginous ventral component of the lower jaw, or ventral mandibular arch. It is typically resorbed in adults.

Identifier: ZFA:0001205
Synonyms: ventral mandibular cartilage
Parent terms: is a pharyngeal arch cartilage; part of ventral mandibular arch
Child terms with annotated genes: retroarticular  process (8)
Aspect: zebrafish anatomy

Genes expressed here (67):
- acana (aggrecan a): (Larval:Day 4, RNA in situ) PMID:25609749; (Larval:Day 4, RNA in situ) PMID:19267601; 4 more
- adam12b (ADAM metallopeptidase domain 12b): (Larval:Protruding-mouth, RNA in situ) PMID:27185351
- adamts15a (ADAM metallopeptidase with thrombospondin type 1 motif, 15a): (Larval:Protruding-mouth, RNA in situ) PMID:25879701
- barx1 (BARX homeobox 1): (Larval:Protruding-mouth, RNA in situ) PMID:18590717; (Larval:Protruding-mouth, RNA in situ) PMID:22884393; 3 more
- bglap (bone gamma-carboxyglutamate protein): (Larval:Days 7-13, RNA in situ) PMID:16458082; (Larval:Day 5, RNA in situ) PMID:19906866; 1 more
- ccn2a (cellular communication network factor 2a): (Larval:Day 4, RNA in situ) PMID:25617839
- ccn2b (cellular communication network factor 2b): (Larval:Day 4, RNA in situ) PMID:25617839
- col10a1a (collagen, type X, alpha 1a): (Larval:Day 4, RNA in situ) PMID:25617839; (Larval:Day 4, RNA in situ) PMID:39215168; 3 more
- col11a1a (collagen, type XI, alpha 1a): (Larval:Protruding-mouth, immunohistochemistry) PMID:34526111; (Larval:Protruding-mouth, RNA in situ) PMID:20647059
- col11a1b (collagen, type XI, alpha 1b): (Larval:Protruding-mouth, RNA in situ) PMID:20647059
- col11a2 (collagen, type XI, alpha 2): (Hatching:Long-pec, RNA in situ) PMID:19638309; (Larval:Protruding-mouth, RNA in situ) PMID:20647059; 1 more
- col1a2 (collagen, type I, alpha 2): (Larval:Day 4, RNA in situ) PMID:27908786
- col2a1a (collagen, type II, alpha 1a): (Hatching:Pec-fin, RNA in situ) PMID:25340762; (Larval:Day 5, immunohistochemistry) PMID:20226781; 11 more
- col5a1 (collagen type V alpha 1 chain): (Larval:Protruding-mouth, RNA in situ) PMID:20647059
- creb3l2 (cAMP responsive element binding protein 3 like 2): (Hatching:Long-pec, RNA in situ) PMID:21729877; (Hatching:Pec-fin, RNA in situ) PMID:21729877
- ctnnd1 (catenin delta 1): (Larval:Day 4, RNA in situ) PMID:39179789
- ctsk (cathepsin K): (Hatching:Long-pec, RNA in situ) PMID:24567948
- cyp26b1 (cytochrome P450 family 26 subfamily B member 1): (Larval:Protruding-mouth, RNA in situ) PMID:18927155
- dchs2 (dachsous cadherin-related 2): (Hatching:Pec-fin, RNA in situ) PMID:25340762; (Hatching:Long-pec, RNA in situ) PMID:25340762
- dcn (decorin): (Larval:Day 4, RNA in situ) PMID:26404503
- disc1 (DISC1 scaffold protein): (Hatching:Long-pec, RNA in situ) PMID:18996920
- esrp1 (epithelial splicing regulatory protein 1): (Larval:Day 4, RNA in situ) PMID:39179789
- fat3a (FAT atypical cadherin 3a): (Hatching:Pec-fin, RNA in situ) PMID:25340762; (Hatching:Long-pec, RNA in situ) PMID:25340762
- fgfr2 (fibroblast growth factor receptor 2): (Hatching:Long-pec, RNA in situ) PMID:35358504
- fgfr3 (fibroblast growth factor receptor 3): (Larval:Days 21-29, RNA in situ) PMID:29630949
- fjx1 (four-jointed box kinase 1): (Hatching:Long-pec, RNA in situ) PMID:25340762; (Hatching:Pec-fin, RNA in situ) PMID:25340762
- frk (fyn related Src family tyrosine kinase): (Larval:Day 4, RNA in situ) PMID:36070195
- gnav1 (guanine nucleotide binding protein (G protein) alpha v1): (Hatching:Long-pec, RNA in situ) PMID:38727814; (Larval:Protruding-mouth, RNA in situ) PMID:38727814
- grip2b (glutamate receptor interacting protein 2b): (Larval:Protruding-mouth, RNA in situ) PMID:27265864
- gsc (goosecoid): (Larval:Protruding-mouth, RNA in situ) PMID:7600961; (Hatching:Long-pec, RNA in situ) PMID:7600961
- ihha (Indian hedgehog signaling molecule a): (Larval:Day 4, RNA in situ) PMID:39215168; (Larval:Day 4, RNA in situ) PMID:25617839; 1 more
- iqgap1 (IQ motif containing GTPase activating protein 1): (Larval:Day 5, RNA in situ) PMID:26286209
- jun (Jun proto-oncogene, AP-1 transcription factor subunit): (Hatching:Long-pec, RNA in situ) PMID:39320016
- lgr4 (leucine rich repeat containing G protein-coupled receptor 4): (Larval:Protruding-mouth, RNA in situ) PMID:21570488
- lgr6 (leucine rich repeat containing G protein-coupled receptor 6): (Larval:Protruding-mouth, RNA in situ) PMID:21570488
- matn1 (matrilin 1): (Larval:Protruding-mouth, immunohistochemistry) PMID:24293366; (Larval:Protruding-mouth, RNA in situ) PMID:29777011
- matn4 (matrilin 4): (Larval:Protruding-mouth, RNA in situ) PMID:29777011
- mb (myoglobin): (Larval:Day 5, RNA in situ) PMID:19378255
- mgp (matrix Gla protein): (Larval:Days 14-20, RNA in situ) PMID:16458082; (Larval:Days 7-13, RNA in situ) PMID:16458082
- msmo1 (methylsterol monooxygenase 1): (Juvenile:Days 45-89, RNA in situ) PMID:32430393
- nfybb (nuclear transcription factor Y, beta b): (Larval:Days 7-13, RNA in situ) PMID:19442608; (Larval:Day 4, RNA in situ) PMID:19442608
- nkx3-2 (NK3 homeobox 2): (Larval:Day 4, RNA in situ) PMID:27908786
- nr5a2 (nuclear receptor subfamily 5, group A, member 2): (Larval:Day 4, RNA in situ) PMID:28642062
- pappaa (pregnancy-associated plasma protein A, pappalysin 1a): (Larval:Day 4, RNA in situ) PMID:39215168
- pitx2 (paired-like homeodomain 2): (Segmentation:20-25 somites, RNA in situ) PMID:18486365; (Segmentation:14-19 somites, RNA in situ) PMID:18486365; 7 more
- pitx3 (paired-like homeodomain 3): (Larval:Protruding-mouth, RNA in situ) PMID:15728669; (Hatching:Long-pec, RNA in situ) PMID:15728669
- polr1c (RNA polymerase I and III subunit C): (Larval:Day 5, RNA in situ) PMID:26972049
- ptgdsb.1 (prostaglandin D2 synthase b, tandem duplicate 1): (Larval:Days 21-29, RNA in situ) PMID:33462117
- rspo2 (R-spondin 2): (Larval:Day 5, RNA in situ) PMID:33712657; (Hatching:Long-pec, RNA in situ) PMID:33712657
- rspo3 (R-spondin 3): (Larval:Day 5, RNA in situ) PMID:33712657; (Hatching:Long-pec, RNA in situ) PMID:33712657
- runx2a (RUNX family transcription factor 2a): (Larval:Day 5, RNA in situ) PMID:33712657; (Larval:Protruding-mouth, RNA in situ) PMID:15894389; 1 more
- runx2b (RUNX family transcription factor 2b): (Larval:Protruding-mouth, RNA in situ) PMID:15894389
- sesn1 (sestrin 1): (Larval:Days 21-29, RNA in situ) PMID:33462117
- sgms2b (sphingomyelin synthase 2b): (Hatching:Long-pec, RNA in situ) PMID:41143154
- shox (shox homeobox): (Larval:Protruding-mouth, RNA in situ) PMID:25483930
- six1b (SIX homeobox 1b): (Hatching:Long-pec, RNA in situ) PMID:39320016
- sost (sclerostin): (Larval:Day 5, RNA in situ) PMID:22575304; (Larval:Day 5, immunohistochemistry) PMID:22575304; 1 more
- sox9a (SRY-box transcription factor 9a): (Larval:Day 4, RNA in situ) PMID:26404503; (Larval:Day 4, RNA in situ) PMID:39215168; 14 more
- sox9b (SRY-box transcription factor 9b): (Hatching:Long-pec, RNA in situ) PMID:39320016
- sparc (secreted protein, acidic, cysteine-rich (osteonectin)): (Larval:Protruding-mouth, RNA in situ) PMID:18430553
- tln1 (talin 1): (Larval:Protruding-mouth, RNA in situ) PMID:29707441
- tnfrsf1b (tumor necrosis factor receptor superfamily, member 1B): (Larval:Day 4, RNA in situ) PMID:24567948
- tnmd (tenomodulin): (Larval:Protruding-mouth, RNA in situ) PMID:31100023
- ucmab (upper zone of growth plate and cartilage matrix associated b): (Larval:Day 5, RNA in situ) PMID:21839171
- vdra (vitamin D receptor a): (Larval:Protruding-mouth, RNA in situ) PMID:20236534
- wnt9a (wingless-type MMTV integration site family, member 9A): (Larval:Day 4, RNA in situ) PMID:27908786
- xylt1 (xylosyltransferase I): (Hatching:Long-pec, RNA in situ) PMID:21901110

Further genes annotated to more specific terms (8):
dlx6a, dlx3b, dlx2a, dlx1a, dlx2b, dlx4a, dlx5a, dlx4b
